# retinitis pigmentosa 30

Organism: Xenopus tropicalis
Source: Alliance of Genome Resources disease annotations
Evidence codes: IEA electronic annotation

A retinitis pigmentosa that has material basis in mutation in the FSCN2 gene on chromosome 17q25.

Associated genes (1):
- fscn2 (fascin actin-bundling protein 2, retinal): implicated via orthology, IEA based on FSCN2 (Hsa), Fscn2 (Mmu)

Identifier: DOID:0110406
Synonyms: FSCN2-related condition; RP30
Parent terms: is a retinitis pigmentosa
